myosin VI light chain binding
Macaca mulatta, Gene Ontology annotations

Binding to a light chain of a myosin VI complex.

Identifier: GO:0070856
Parent terms: is a myosin light chain binding; is a myosin VI binding
Aspect: molecular function
Evidence codes: IEA electronic annotation

Genes annotated directly (1):
- IQGAP3 (IQ motif containing GTPase activating protein 3): enables, IEA
